positive regulation of mesoderm development (GO:2000382)
Homo sapiens, miEAA, GO Annotations indirect mature

microRNAs (46):
hsa-miR-373-3p, hsa-miR-20a-5p, hsa-miR-302c-3p, hsa-miR-500a-3p, hsa-miR-873-5p, hsa-miR-17-5p, hsa-miR-6511b-5p, hsa-miR-519d-3p, hsa-miR-93-5p, hsa-miR-6811-5p, hsa-miR-302e, hsa-miR-6807-5p, hsa-miR-20b-5p, hsa-miR-8055, hsa-miR-3130-3p, hsa-miR-6804-3p, hsa-miR-302a-3p, hsa-miR-520d-3p, hsa-miR-302d-3p, hsa-miR-520b-3p, hsa-miR-372-3p, hsa-miR-106b-5p, hsa-miR-526b-3p, hsa-miR-106a-5p, hsa-miR-520g-3p,
hsa-miR-4722-5p, hsa-miR-129-5p, hsa-miR-520e-3p, hsa-miR-7160-5p, hsa-miR-520h, hsa-miR-5186, hsa-miR-4433b-3p, hsa-miR-4252, hsa-miR-302b-3p, hsa-miR-520c-3p, hsa-miR-150-5p, hsa-miR-4775, hsa-miR-145-5p, hsa-miR-4433a-3p, hsa-miR-4663, hsa-miR-8077, hsa-miR-590-3p, hsa-miR-512-3p, hsa-miR-1286, hsa-miR-186-3p, hsa-miR-520a-3p
